FUCA1 (Homo sapiens): relations recorded in curated interaction databases

FUCA1 interacts with APP (BioGRID) [PMID 21832049]; BARD1 (BioGRID) [PMID 22990118]; CHCHD5 (IntAct/BioGRID) [PMID 28514442, 33961781]; CIB1 (IntAct/BioGRID) [PMID 32296183]; CUL3 (IntAct/BioGRID) [PMID 21145461]; DBI (IntAct) [PMID 31585087]; FUCA2 (IntAct/BioGRID) [PMID 28514442]; MARK1 (BioGRID) [PMID 36736316]; MARK2 (IntAct/BioGRID) [PMID 19615732, 28514442, 33961781, 36736316]; MARK3 (BioGRID) [PMID 36736316]; MED10 (IntAct/BioGRID) [PMID 32296183]; MRPL38 (IntAct/BioGRID) [PMID 27173435]; OGT (BioGRID) [PMID 32994395]; PAXIP1 (BioGRID) [PMID 22990118]; PDIA5 (IntAct/BioGRID) [PMID 28514442, 33961781]; PLOD1 (BioGRID) [PMID 35831314]; PRKD1 (IntAct/BioGRID) [PMID 28514442, 33961781]; PRKD3 (IntAct/BioGRID) [PMID 32707033]; PRKN (BioGRID) [PMID 35256949]; RBMS1 (BioGRID) [PMID 35831314]; SUMF1 (IntAct/BioGRID) [PMID 28514442, 33961781]; TIPRL (IntAct/BioGRID) [PMID 28514442, 33961781]; TRIM63 (IntAct) [PMID 31391242]; TRIM67 (BioGRID) [PMID 36215168]; UBQLN2 (IntAct/BioGRID) [PMID 32296183].
FUCA1 interacts with USP21 (IntAct/BioGRID) [PMID 19615732]; VAV2 (IntAct/BioGRID) [PMID 18654987]; VCL (BIND) [PMID 15163412].